Organism: Homo sapiens
Source: DisGeNET, all sources
Class: Disease or Syndrome

Score 0.3 or more (5):
MITF, KRT14, MPV17, MASP1, COLEC11

Score 0.1 to 0.3 (1):
ASIP

Score below 0.1, mostly text-mined (10):
TYR, ALPL, IFNB1, KRT5, TRPM1, TNFSF14, IMPG2, NAT10, TMUB1, FCRLA

Disease: Pigmentation Disorders
UMLS: C0549567
